Decreased activity of mitochondrial complex IV
Homo sapiens, DisGeNET, all sources

UMLS: C4020800
Class: Finding

Score 0.1 to 0.3 (6):
- TSFM (Ts translation elongation factor, mitochondrial)
- MRPS14 (mitochondrial ribosomal protein S14)
- SLC39A8 (solute carrier family 39 member 8)
- CARS2 (cysteinyl-tRNA synthetase 2, mitochondrial)
- SLC25A26 (solute carrier family 25 member 26)
- EARS2 (glutamyl-tRNA synthetase 2, mitochondrial)
